Organism: Drosophila melanogaster
Source: FlyEnrichr library GO Biological Process 2018
Set type: genes annotated to a Gene Ontology biological process

Genes (43):
- aPKC (atypical protein kinase C)
- arm (armadillo)
- Atpalpha (Na pump alpha subunit)
- baz (bazooka)
- bou (boudin)
- btsz (bitesize)
- cold (coiled)
- Cont (Contactin)
- cora (coracle)
- crb (crumbs)
- crim (crimpled)
- crok (crooked)
- dlg1 (discs large 1)
- Galphai (G protein alpha subunit i)
- Galphao (G protein alpha subunit o)
- GckIII (Germinal centre kinase III)
- Gli (Gliotactin)
- kst (karst)
- kune (kune-kune)
- l(2)gl (lethal (2) giant larvae)
- Lac (Lachesin)
- loco (locomotion defects)
- Mcr (Macroglobulin complement-related)
- moody (moody)
- Nrg (Neuroglian)
- nrv2 (nervana 2)
- Nrx-IV (Neurexin IV)
- Pak (p21-activated kinase)
- par-6 (par-6)
- pasi1 (pasiflora 1)
- pasi2 (pasiflora 2)
- Patj (patj)
- pck (pickel)
- scrib (scribble)
- sdt (stardust)
- shg (shotgun)
- sinu (sinuous)
- Ssk (Snakeskin)
- Tbcd (Tubulin-binding cofactor D)
- Tsf2 (Transferrin 2)
- vari (varicose)
- wol (wollknaeuel)
- wun (wunen)

Gene set: apical junction assembly (GO:0043297)
